# amidophosphoribosyltransferase activity

Organism: Dictyostelium discoideum
Source: Gene Ontology annotations
Aspect: molecular function
Evidence codes: IBA biological aspect of ancestor; IEA electronic annotation; ISS sequence or structural similarity

Catalysis of the reaction: 5-phospho-beta-D-ribosylamine + L-glutamate + diphosphate = 5-phospho-alpha-D-ribose 1-diphosphate + L-glutamine + H2O.

Genes annotated directly (1):
- purF (phosphoribosylpyrophosphate amidotransferase): enables, IEA; ISS; IBA

Identifier: GO:0004044
Parent terms: is a pentosyltransferase activity
